Organism: Homo sapiens
Source: DisGeNET, all sources
Class: Anatomical Abnormality

Score 0.1 to 0.3 (6):
GNAQ, USH2A, TRIP11, GLMN, SMOC1, ARL6IP6

Disease: Abnormality of the upper limb
UMLS: C4020900
